Organism: Homo sapiens
Source: Rat Genome Database disease ontology annotations
Evidence codes: EXP inferred from experiment; IAGP association of genotype and phenotype

Genes annotated directly (1):
- ANG (angiogenin): EXP from CTD; IAGP from ClinVar; IAGP from OMIM

Disease: amyotrophic lateral sclerosis type 9
An amyotrophic lateral sclerosis that has material basis in mutation in the ANG gene on chromosome 14.
Identifier: DOID:0060200
Synonyms: ALS9; amyotrophic lateral sclerosis 9
Parent terms: is a amyotrophic lateral sclerosis
